# TG(20:1(11Z)/20:3n6/22:2(13Z,16Z))

Organism: Homo sapiens
Source: Harmonizome dataset HMDB Metabolites of Enzymes
Set type: metabolite
Association: protein-metabolite associations by manual literature curation
Measurement: association by literature curation

Genes (34):
PNPLA3, APOE, MOGAT3, MTTP, LIPG, PNLIPRP2, LPL, LIPF, MOGAT2, MOGAT1, CPT2, PNPLA4, SLC27A1, CPT1A, APOB, DGAT2, PNLIP, APOA5, MGLL, APOC3, PLB1, APOA1, LIPA, PNLIPRP1, LIPC,
CEL, CETP, P4HB, APOA4, DGAT1, LIPE, CD36, CPT1B, CES1

Link: http://www.hmdb.ca/metabolites/HMDB50651
